cyclin A2-CDK1 complex
Gallus gallus, Gene Ontology annotations

A protein complex consisting of cyclin A2 and cyclin-dependent kinase 1 (CDK1). Cyclins are characterized by periodicity in protein abundance throughout the cell cycle. Cyclin-dependent kinases represent a family of serine/threonine protein kinases that become active upon binding to a cyclin regulatory partner.

Identifier: GO:0097122
Parent terms: is a cyclin-dependent protein kinase holoenzyme complex
Aspect: cellular component
Evidence codes: IEA electronic annotation

Genes annotated directly (1):
- CCNA2 (cyclin A2): part of, IEA
